Organism: Homo sapiens
Source: Harmonizome dataset KEA Substrates of Kinases
Set type: kinase
Association: substrate-kinase associations from low-throughput or high-throughput phosphoproteomics data
Measurement: association by data aggregation

Genes (10):
NEDD4L, BRAF, KCNJ1, FOXO1, GSK3B, CREB1, MAP3K3, HTT, NDRG2, FOXO3

Set: SGK2
serum/glucocorticoid regulated kinase 2. This gene encodes a serine/threonine protein kinase. Although this gene product is similar to serum- and glucocorticoid-induced protein kinase (SGK), this gene is not induced by serum or glucocorticoids. This gene is induced in response to signals that activate phosphatidylinositol 3-kinase, which is also true for SGK. Alternative splicing results in multiple transcript variants. [provided by RefSeq, Nov 2010] (NCBI Entrez Gene Database, 10110)
Link: http://www.ncbi.nlm.nih.gov/gene/10110
